# DEVELOPMENTAL DELAY WITH VARIABLE INTELLECTUAL DISABILITY AND DYSMORPHIC FACIES

Organism: Homo sapiens
Source: Rat Genome Database disease ontology annotations
Evidence codes: IAGP association of genotype and phenotype

This disease is a clinically heterogeneous disorder characterized by neurologic deficits and characteristic dysmorphic facial features apparent from infancy or early childhood.

Genes annotated directly (1):
- JARID2 (jumonji and AT-rich interaction domain containing 2): IAGP from ClinVar; IAGP from OMIM; IAGP from ClinVar PMID:23294540; 2 more

Identifier: DOID:9004098
Synonyms: DIDDF; JARID2-RELATED CONDITION; JARID2-RELATED NEURODEVELOPMENTAL SYNDROME
Parent terms: is a intellectual disability; is a Facies
